NMRAL1
Homo sapiens, miEAA, NPInter mature

microRNAs (4):
hsa-miR-665, hsa-miR-10b-3p, hsa-miR-147b-3p, hsa-miR-10a-3p
